Organism: Homo sapiens
Source: CellMarker 2.0
Tissue: Embryo
Condition: normal

Marker genes (33):
- ADPGK (ADP dependent glucokinase): single-cell sequencing (PMID 23892778)
- AIMP2 (aminoacyl tRNA synthetase complex interacting multifunctional protein 2): single-cell sequencing (PMID 23892778)
- ARG2 (arginase 2): single-cell sequencing (PMID 23892778)
- ARHGAP17 (Rho GTPase activating protein 17): single-cell sequencing (PMID 23892778)
- ARIH1 (ariadne RBR E3 ubiquitin protein ligase 1): single-cell sequencing (PMID 23892778)
- CDCA7L (cell division cycle associated 7 like): single-cell sequencing (PMID 23892778)
- CNOT6L (CCR4-NOT transcription complex subunit 6 like): single-cell sequencing (PMID 23892778)
- CRYBG1 (crystallin beta-gamma domain containing 1): reported as AIM1; single-cell sequencing (PMID 23892778)
- CSDE1 (cold shock domain containing E1): single-cell sequencing (PMID 23892778)
- CSRP2 (cysteine and glycine rich protein 2): single-cell sequencing (PMID 23892778)
- EIF4ENIF1 (eukaryotic translation initiation factor 4E nuclear import factor 1): single-cell sequencing (PMID 23892778)
- ENTREP1 (endosomal transmembrane epsin interactor 1): single-cell sequencing (PMID 23892778)
- FNIP2 (folliculin interacting protein 2): single-cell sequencing (PMID 23892778)
- GDI2 (GDP dissociation inhibitor 2): single-cell sequencing (PMID 23892778)
- GEMIN5 (gem nuclear organelle associated protein 5): single-cell sequencing (PMID 23892778)
- GIT2 (GIT ArfGAP 2): single-cell sequencing (PMID 23892778)
- GNG12 (G protein subunit gamma 12): single-cell sequencing (PMID 23892778)
- GYG1 (glycogenin 1): single-cell sequencing (PMID 23892778)
- NLRP11 (NLR family pyrin domain containing 11): single-cell sequencing (PMID 23892778)
- NSD2 (nuclear receptor binding SET domain protein 2): reported as WHSC1; single-cell sequencing (PMID 23892778)
- OSBPL10 (oxysterol binding protein like 10): single-cell sequencing (PMID 23892778)
- RBMX2 (RNA binding motif protein X-linked 2): single-cell sequencing (PMID 23892778)
- RNF38 (ring finger protein 38): single-cell sequencing (PMID 23892778)
- SIN3A (SIN3 transcription regulator family member A): single-cell sequencing (PMID 23892778)
- SLC35D1 (solute carrier family 35 member D1): single-cell sequencing (PMID 23892778)
- TENT5C (terminal nucleotidyltransferase 5C): reported as FAM46C; single-cell sequencing (PMID 23892778)
- TOMM34 (translocase of outer mitochondrial membrane 34): single-cell sequencing (PMID 23892778)
- TRAF3IP2 (TRAF3 interacting protein 2): single-cell sequencing (PMID 23892778)
- TUBB7P (tubulin beta 7 pseudogene): reported as TUBB4Q; single-cell sequencing (PMID 23892778)
- VWA5A (von Willebrand factor A domain containing 5A): single-cell sequencing (PMID 23892778)
- ZBTB39 (zinc finger and BTB domain containing 39): single-cell sequencing (PMID 23892778)
- ZNF652 (zinc finger protein 652): single-cell sequencing (PMID 23892778)
- ZSCAN29 (zinc finger and SCAN domain containing 29): single-cell sequencing (PMID 23892778)

Cell type: 4-cell stage cell (Blastomere), Embryo
Cell Ontology: CL:0000353
Papers: Genetic programs in human and mouse early embryos revealed by single-cell RNA sequencing. Nature 2013 (PMID 23892778)
